Curated Gene Ontology annotations of one organism
Evidence codes: EXP inferred from experiment; IDA direct assay

T=13 icosahedral viral capsid (cellular component, GO:0039621)
- P12476 (Outer capsid glycoprotein VP7): located in, IDA PMID:21157433
- B2BN53 (Intermediate capsid protein VP6): located in, IDA PMID:21157433

host cell cytoplasm (cellular component, GO:0030430)
- Q8UZL8 (Non-structural protein 3): located in, EXP PMID:26063427

host cell endoplasmic reticulum-Golgi intermediate compartment (cellular component, GO:0044172)
- P12473 (Outer capsid protein VP4): located in, EXP PMID:16571810

host cell plasma membrane (cellular component, GO:0020002)
- P12473: located in, EXP PMID:29263265

viral intermediate capsid (cellular component, GO:0039626)
- B2BN53: located in, IDA PMID:21157433

viral outer capsid (cellular component, GO:0039624)
- P12476: located in, IDA PMID:25211455
- P12473: located in, IDA PMID:25211455

phosphoric diester hydrolase activity (molecular function, GO:0008081)
- B3F2X4 (Protein VP3): enables, IDA PMID:25878106

sialic acid binding (molecular function, GO:0033691)
- P12473: enables, IDA PMID:18974199

permeabilization of host organelle membrane involved in viral entry into host cell (biological process, GO:0039665)
- P12473: involved in, IDA PMID:16511559

receptor-mediated virion attachment to host cell (biological process, GO:0046813)
- P12476: involved in, IDA PMID:15452204
- P12473: involved in, IDA PMID:11112480; involved in, IDA PMID:16298987; involved in, IDA PMID:12805424

symbiont entry into host cell (biological process, GO:0046718)
- P12473: involved in, IDA PMID:20375171

symbiont-mediated suppression of host innate immune response (biological process, GO:0052170)
- B3F2X4: involved in, IDA PMID:25878106

Organism: Simian rotavirus A strain RRV
